Organism: Homo sapiens
Source: Rat Genome Database disease ontology annotations
Evidence codes: IAGP association of genotype and phenotype

Genes annotated directly (1):
- CDC6 (cell division cycle 6): IAGP from ClinVar; IAGP from OMIM; IAGP from ClinVar PMID:25741868; 1 more

Disease: Meier-Gorlin syndrome 5
A Meier-Gorlin syndrome that has material basis in homozygous or compound heterozygous mutation in the CDC6 gene on chromosome 17q21.
Identifier: DOID:0080516
Synonyms: MGORS5
Parent terms: is a autosomal recessive disease; is a Meier-Gorlin syndrome
